# hyperlactation

Organism: Mus musculus
Source: Mouse Genome Informatics, Mammalian Phenotype annotations of single-gene genotypes

secretion of milk from the mammary gland in excessive amount, or for an abnormally prolonged period

Genes whose perturbation gives this phenotype (1):
- Nos2 (nitric oxide synthase 2, inducible): Nos2<tm1Mrl>/Nos2<tm1Mrl> PMID:20345368

Identifier: MP:0013717
Synonyms: excessive lactation; hypergalactia; increased lactation; increased milk production; increased milk secretion; superlactation
Parent terms: is a abnormal lactation
